Transcription factor: E2F4 (E2F transcription factor 4)
Species: Homo sapiens
Database: ChEA3 tissue library, muscle
Content: genes co-expressed with the factor in samples of this tissue

Co-expressed genes (300):
NOL12 RP11-81A22.5 RP11-475I24.9 MIPEPP3 RNASE2 SULT1A3 TDH CPLX3 PPP1R2P1 REG3A LMAN1L UOX GS1-600G8.4 GLUD1P6 CEACAM20 RNASE7 AC090958.5 RP11-343C2.7 AC025263.3 RP11-96L14.7 GIMD1 RP11-1223D19.2 SIGLEC22P RP4-614O4.11 TMEM247
RP3-465N24.5 IGHE OR7E101P RP5-937E21.8 MT1X RP11-369J21.13 PFN1P3 RP11-343C2.9 SMIM2 RP11-15B24.3 FAM25BP AC005779.2 CTD-2285G11.1 RP11-73B2.6 SFTA2 ENPP7P3 OOSP1 RP11-322N21.2 NME2P1 VPS11 SAA2-SAA4 CYP4F2 RP11-505K9.4 RP11-433C9.3 CLEC20A
C3orf85 RP11-77K12.5 C11orf97 AC004381.8 RP11-55J15.2 FAM25A RP11-262H14.11 MRPL35P3 RP11-586K12.13 ANTXRLP1 RNF186 RP11-763B22.3 PSPC1P1 HSFY2 RP11-322E11.6 GS1-259H13.13 TRIM26BP RP11-1221G12.2 CYP4A26P RP11-403I13.4 AC007389.1 MUC22 XX-FW81066F1.2 DEFB109D ABHD16A
RP11-848G14.2 RP11-697N18.3 PDZK1P1 IFITM4P SMURF2P1 MS4A15 TCL1B WHR1B AC144568.4 ZBTB45P1 FAM187B2P RP11-106M3.2 CSPG4P5 RP11-403P17.5 RP11-508N22.9 IMPA1P1 CTD-2547E10.6 KRTAP5-2 RP11-204M4.2 PGBD4P3 OVCA2 OR5H5P DEFB109B RP11-402G3.5 ANTXRL
RNF2P1 RP11-104G3.2 RPSAP41 HSD3B1 RP11-141C7.5 RP11-382B18.5 RP11-131M6.1 GJB4 PRSS2 AC010547.9 HLA-DRB6 ANKRD62P1 HCG22 CALHM6 AL365273.1 ACR RP11-213G2.1 DEFB131A AGAP10P CTD-2313N18.7 ESRRAP2 CTC-479C5.6 XXBAC-BPG32J3.20 TMEM61 RP11-50E11.2
ATXN3L PPP1R2P2 SPDYE18 RNY4P13 RP11-23J9.7 POLDIP2 RAB40AL CHST4 AC003958.1 KRT41P SIGLEC6 ALX3 PPP1R2P6 CELF6 RP11-795F19.5 PFN1P4 PARP4P3 RP11-248C1.3 AC018804.6 RP11-69H7.2 SNX18P2 ZFP92 RP11-119D9.4 LA16C-306E5.2 SRD5A2
FKBP4 CYP4F25P OR6E1P RP11-1223D19.1 RP11-844P9.2 ATE1OSP YTHDF3 SPTLC1P1 NUPR2 STRIP1 CTD-2666L21.1 PPP1R2 TRGV3 AGAP13P RNASE3 RP11-192N10.2 UBE2Q2P6 RP11-529I21.2 ACMSD GRAMD4P2 KCNE2 H3P4 TMED6 C20orf204 RIOX1
PIK3R6 RP11-145E5.5 BP-2171C21.2 RPS21P4 PRSS51 OR4A40P C3orf86P OR5BT1P ULK4P2 LILRA3 ENPP7P4 TEX21P RP11-84A14.6 CCDC196 RP13-644M16.4 RP11-440I14.4 ALPP SERHL2 TMEM265 RP11-294C11.9 RP11-403I13.9 CSPG4P3Y CSPG4P4Y XXBAC-BPG181B23.6 MANEAL
MGAM2 GOLGA8M GLUD1P3 HNRNPCP2 AC009120.3 MISFA OR4N2 RP11-346J10.2 GFER RP11-335G20.7 HCG27 EEF1DP2 RP11-746M1.8 RP11-885B4.2 LINC00674 RP11-10K17.3 RP11-474N8.9 NBPF5P C6orf47 PKD1L3 OR5BK1P ACSM4 AC131097.4 TRGV4 RP11-113K21.3
SNX18P26 CTC-459F4.6 CD99P1 AGAP7P RP11-303G3.6 AP002884.2 RP11-108M9.5 RP11-553K23.2 AC090774.2 PGA5 TMEM139 AC243587.1 HMGN2P5 UBE2Q2P16 RP11-551L14.8 PTCHD3P1 RP11-495P10.10 NR2E3 RP11-402G3.3 FAM74A3 NRN1L TRDC ABCB1 KRT18P12 FCGR1A
CCL27 RP11-236F9.2 AC005255.5 RP11-119F19.4 SULT1A2 RAB44 RP11-741G21.1 OR8T1P NUP210P3 TP53TG3D CFAP99 RP11-536P16.4 MOXD2P RP11-407P15.1 RP11-182J1.14 TSSK1A GPR146 AC016582.2 CYP2G1P GJA9 CDIPTOSP TPTE2P3 REP15 AC092835.2 IDSP1
GLYCTK RP11-211N8.3 MICE ENDOU AC027682.1 RP11-392E22.5 RP11-23J9.6 RP11-274B21.13 DEFB109A TRGV2 RP11-727A23.1 PGA4 PAIP2 HMGN2P27 CHRM1 RP11-672F9.1 HLA-J LMO7DN PDE4DIPP4 DPPA2P4 FRG2KP NKX6-2 MBLAC1 UGT2B7 GPR79P
